Organism: Homo sapiens
Source: Harmonizome dataset CTD Gene-Chemical Interactions
Set type: chemical
Association: gene-chemical associations by manual literature curation
Measurement: association by literature curation

Genes (12):
CASP3, BCL2, CASP9, APAF1, BID, CYP2A6, CYP2D6, CYCS, CYP2E1, CYP1A2, CYP3A4, BAX

Gene set: Safrole
A member of the class of benzodioxoles that is 1,3-benzodioxole which is substituted by an allyl group at position 5. It is found in several plants, including black pepper, cinnamon and nutmeg, and is present in several essential oils, notably that of sassafras. It has insecticidal properties and has been used as a topical antiseptic. Although not thought to pose a significant carcinogenic risk to humans, findings of weak carcinogenicity in rats have resulted in the banning of its (previously widespread) use in perfumes and soaps, and as a food additive. (Chemical Entities of Biological Interest Ontology, CHEBI_8994)
Link: http://ctdbase.org/detail.go?type=chem&acc=D012451
